CCDC115
Homo sapiens, Harmonizome dataset Pathway Commons Protein-Protein Interactions

coiled-coil domain containing 115.  (NCBI Entrez Gene Database, 84317)

Link: http://www.ncbi.nlm.nih.gov/gene/84317
Set type: interacting protein
Association: protein-protein associations from low-throughput or high-throughput protein-protein interaction data
Measurement: association by data aggregation

Genes (7):
APP, HNF4A, PRKCZ, CSNK2B, TK1, UBC, PLK1
